# bile acid biosynthetic process

Organism: Danio rerio
Source: Gene Ontology annotations
Aspect: biological process
Evidence codes: IBA biological aspect of ancestor; IEA electronic annotation

The chemical reactions and pathways resulting in the formation of bile acids, any of a group of steroid carboxylic acids occurring in bile.

Genes annotated directly (3):
- cyp7a1 (cytochrome P450 family 7 subfamily A member 1): involved in, IEA; IBA
- cyp7a1b (cytochrome P450, family 7, subfamily A, polypeptide 1b): involved in, IBA
- cyp39a1 (cytochrome P450 family 39 subfamily A member 1): involved in, IBA; IEA

Identifier: GO:0006699
Synonyms: bile acid anabolism; bile acid biosynthesis; bile acid formation; bile acid synthesis
Parent terms: is a bile acid metabolic process; is a monocarboxylic acid biosynthetic process
